Relations of Saccharomyces cerevisiae LSM5 in curated interaction databases, through Pathway Commons

LSM5 interacts with AAR2 (IntAct) [PMID 16429126]; ADH3 (IntAct) [PMID 16429126]; BUD31 (IntAct) [PMID 16429126]; CCR4 (BioGRID) [PMID 29158339]; CDC40 (IntAct) [PMID 16429126]; CWC22 (IntAct) [PMID 16429126]; DCP1 (IntAct/BioGRID) [PMID 10761922, 16429126]; DCP2 (IntAct) [PMID 16429126]; ECM2 (IntAct) [PMID 16429126]; EDC3 (IntAct) [PMID 16429126]; GNT1 (BioGRID) [PMID 10900456]; ISY1 (IntAct) [PMID 16429126]; LSM1 (IntAct/BioGRID) [PMID 10428970, 10747033, 10761922, 10900456, 11805826, 14759368 and 8 more]; LSM2 (IntAct/BioGRID) [PMID 10428970, 10688190, 10900456, 11805826, 16429126, 16554755 and 3 more]; LSM3 (IntAct/BioGRID) [PMID 10428970, 10747033, 10900456, 16554755, 18329667, 18719252 and 4 more]; LSM4 (IntAct/BioGRID) [PMID 10428970, 10900456, 16429126, 16554755, 24240276, 26829225]; LSM6 (IntAct/BioGRID) [PMID 10428970, 10900456, 11283351, 14759368, 16429126, 16554755 and 4 more]; LSM7 (IntAct/BioGRID) [PMID 10428970, 10900456, 16429126, 16554755, 18029398, 18719252 and 2 more]; LSM8 (IntAct/BioGRID) [PMID 10428970, 10688190, 10900456, 16554755, 24240276, 26829225]; MRM1 (IntAct/BioGRID) [PMID 10900456]; MSL1 (IntAct) [PMID 16429126]; NEO1 (IntAct/BioGRID) [PMID 10900456]; NOT3 (IntAct/BioGRID) [PMID 10900456]; PAB1 (IntAct) [PMID 16429126]; PCF11 (IntAct) [PMID 14690591].
LSM5 interacts with PGK1 (BioGRID) [PMID 17513695]; PRP19 (IntAct) [PMID 16429126]; RPL28 (BioGRID) [PMID 10761922]; SLF1 (BioGRID) [PMID 22271760]; SNU13 (IntAct) [PMID 26829225]; XRN1 (IntAct/BioGRID) [PMID 14759368, 16429126, 16554755].
LSM5 is in a complex with LSM1 (IntAct) [PMID 14681455, 17513695, 19279404, 23392247, 24139796]; LSM2 (IntAct) [PMID 10369684, 11804584, 14681455, 15075370, 17513695, 19279404 and 4 more]; LSM3 (IntAct) [PMID 10369684, 11804584, 14681455, 15075370, 17513695, 19279404 and 4 more]; LSM4 (IntAct) [PMID 10369684, 11804584, 14681455, 15075370, 17513695, 19279404 and 4 more]; LSM6 (IntAct) [PMID 10369684, 11804584, 14681455, 15075370, 17513695, 19279404 and 4 more]; LSM7 (IntAct) [PMID 10369684, 11804584, 14681455, 15075370, 17513695, 19279404 and 4 more]; LSM8 (IntAct) [PMID 10369684, 11804584, 14681455, 19941820, 22762203, 23392247]; SNU13 (IntAct) [PMID 11804584, 14681455, 19941820, 22762203].